Organism: Homo sapiens
Source: Alliance of Genome Resources disease annotations
Evidence codes: IAGP association of genotype and phenotype

Associated genes (1):
- APC2 (APC regulator of Wnt signaling pathway 2): implicated, IAGP

Disease: complex cortical dysplasia with other brain malformations 10
A complex cortical dysplasia with other brain malformations characterized by severely impaired global development associated with abnormalities on brain imaging, including lissencephaly, cortical dysplasia, subcortical heterotopia, and paucity of white matter that has material basis in homozygous or compound heterozygous mutation in the APC2 gene on chromosome 19p13.
Identifier: DOID:0061143
Synonyms: CDCBM10
Parent terms: is a autosomal recessive disease; is a complex cortical dysplasia with other brain malformations
